Set: GTEx Liver 20-29 vs 30-39
Species: Homo sapiens
Database: Harmonizome dataset GTEx Tissue-Specific Aging Signatures
Description: aging signature described by "GTEx [Tissue] [Background Age] vs [Sample Age]" (Genotype Tissue Expression)
Set type: tissue sample
Association: gene-tissue sample associations by differential expression of gene across tissue samples
Measurement: gene expression by RNA-seq

Increased expression (250):
PRKCE KNDC1 STAU2 NAA60 NR3C2 ZCCHC2 NBR2 ZBTB5 XAF1 PPARA GFRA1 CELA3A CELA3B TMTC1 ZDHHC12 ATP13A4 LIPF NAAA BTRC ZIC1 ZIC4 RPS6KC1 BEAN1-AS1 PRADC1 CCR6
ZNF280D PTPRD POMC CAPN12 PPP2R5A CATSPERQ ATXN7L1 SH3BGRL2 TLX1 NEU4 ATP1B2 STAG3 SFXN5 FSD1 ZNF189 ZNF180 ZNF181 ST20-AS1 DNASE2 BIRC5 CALN1 KBTBD6 CCDC146 BACE1 GPR155
TEKT4P2 BHLHE22 RUNDC3B CASP6 TRIQK SH2D6 CCDC69 KRCC1 GSTM2 NME3 TMEM191A CXCL2 TLR3 PRAL BORCS7 NFIA GIPC2 PTH1R GBP7 BLCAP YPEL1 AVPR1A GPX2 CAPN3 PUS10
GPR37 STX1B SEPTIN4 STUM CCDC198 ATP5F1AP3 SRP14-DT GMDS-DT LINC02716 ZNF22-AS1 GTF2IP12 STX17-DT PSPC1-AS2 SERTM2 CCDC196 ZFTRAF1 VXN MAB21L4 KLHDC7A LMNTD2 PSMG3-AS1 S100B CCDC125 CCDC126 C1QTNF4
C1QTNF7 C1QTNF3 ZNF254 GLP2R POU6F2-AS1 CCS ZNF22 BDNF-AS PRKAG2-AS1 PPM1B C7 CEBPZOS ASB4 TMEM263 BCO2 GPM6B ZBTB25 CDC42BPA STYX PXDC1 BEST4 SAMD12 PTS BLNK L1CAM
GNG7 CDHR3 KIAA1958 ZBTB8A KLHL42 KCNQ1OT1 KDM8 STRCP1 SOX9-AS1 CD27-AS1 WDR7 KCNT2 NRIP2 PTGR2 PRSS1 PRSS2 PXMP4 GABRP ZHX1 BAIAP2 CCDC159 CCDC158 CCDC152 MZF1-AS1 KRT17P8
PSD BRD3 RGS14 GP2 ZDHHC11B SFRP5 ZFP90 DOC2GP GPC6 TMEM254 NAT2 NAPEPLD SRCIN1 ASTN2 CCNA2 SHANK2 BOK KCTD21-AS1 BCDIN3D-AS1 GOLGA8M GCHFR ZFHX4 YBX2 TMC3-AS1 RHBDL1
FAM111A BEAN1 ZC3H12B ZGLP1 KBTBD7 DRAIC WNK3 GBP1P1 NUMBL NTN1 TMEM37 CAMKK2 GTF2IP20 PPP3CB-AS1 XPA ATP1A2 NPM1P25 RTP3 BIVM STEAP3 C3P1 RRM2B SETD7 ELMOD3 NR2F6
FXYD2 MYRIP NRXN2 TMC3 CAPS SENP8 B3GALT5 WDR5B PRLR KCNIP3 GOLGA2P5 CCDC13-AS1 ZBTB39 NUDT13 NPIPA1 XPNPEP3 PTCD2 ATOH7 SESN1 SGK2 KCNJ16 ZBTB1 CCDC28A PPFIBP2 VIPR1-AS1
STARD5 STARD4 STARD10 FUT6 STOX2 CALML6 ZFP62 PRSS53 KCNJ15 ZBED3 GALNT16 VIPR1 SPIN3 NUP62CL KCNK17 GRIP2 CBR4 CASR LINC01232 GUCD1 NDUFAF6 SPTLC3 NCAM1 RTN4RL1 PPP2R1B

Decreased expression (250):
CAPN15, SEMA6B, EHD1, EHD4, MYRF, ECSCR, SLC25A3, SOX17, NCF2, SRP14, NOD2, NOD1, SLIRP, MYBPC3, DUS3L, ELL, NPM1, EEF2, SLC22A15, DOT1L, NUCLEOLIN, SEC61G, NHP2, ELF4, ZZEF1,
SOX4, NELL2, SLC6A6, NETO2, NPM3, SGPP2, SART1, DNAJC1, MTHFD1L, SLC39A6, NXT1, NAA10, DNTTIP2, DNTTIP1, SLC3A2, SH3RF3, ELK3, SFMBT2, CA12, CA13, SLC20A1, NAGK, SFXN3, DUSP12, NME1,
CCL2, SLC15A4, SLC16A3, CBLB, DRAP1, SIGLEC5, MSC, BATF, EIF5A, ORAI2, CCT2, MTA2, STAM, EEIG2, DUSP5, MNMIP1, SF3B2, SF3B6, SF3B4, SF3B5, SLC2A1, NOMO3, SLC1A5, BATF3, SLC25A5,
SDCBP2, ENKUR, SEMA4A, BZW2, BCCIP, CCN4, EOLA1, SEPTIN10, ELOB, CARD19, BABAM2, ELOC, SINHCAF, SQOR, BUD23, MYG1, SPTAN1, ST6GALNAC4, SHROOM4, EMILIN2, NELFCD, CCDC124, SEMA3F, SLC9A1, SNCA,
SF3A3, SSBP3, SSBP1, NUP205, SAT1, S1PR1, SACS, PA2G4, NOP10, S100P, PABPC1, DOK3, SCAMP3, SPATA24, SDHAP2, DTD1, SRP72, SH3BP5, DYSF, NOB1, SMC3, SRGAP1, EOGT, OPN3, SMARCA5,
BCL6B, SNAPC1, C2CD4B, OSCAR, STAT5A, CCL18, NUP155, MYADM, P2RX1, DNPEP, EIF1B, EGR2, DYNLL1, DROSHA, EMP3, EMP1, ERCC1, SAP30BP, MYBBP1A, STK10, S100A14, S100A12, S100A10, MTHFD2, NAA20,
DNAJC18, DNAJC10, DVL3, OTUB1, SLC11A1, DNLZ, EEF1A1P5, SLC35F2, SLC7A1, SLC7A6, SERPINB9, NUP188, NUP107, SAMD4B, SAMSN1, ENO1, NBL1, BEX4, NR1D1, BCL2A1, EAF2, SLA, SSRP1, C1QBP, SLC4A3,
SLC4A7, EPHA2, CAMSAP1, DOCK8, CA5B, BTG3, ERH, SLC38A5, NLE1, EEF1A2, EEF1A1, OPA1, NUP98, SMG1P3, NMB, MYO1G, NPTX2, SPHK1, SPPL2B, BRPF1, NCEH1, MYL4, SLC22A4, EPHB2, EMC4,
SNAI1, DYRK3, MYO10, EIF1AX, MYSM1, NOC4L, EFTUD2, NES, SMC1A, SMS, DRG1, S100A8, S100A9, SLC43A2, NT5C, OXT, SESTD1, BCAT1, SMARCB1, NFE2, NRBP1, NOC2L, SH2D3A, EPB41L4A-AS1, BAG6,
BAG1, ERMN, STK11IP, NCR3LG1, NPPA, OGFRL1, SRRM3, SOWAHC, SFN, SMOX, NOS3, NOLC1, NELFE, EEF1B2, NLRP3, SGMS2, SCNM1, SLC35E4, NTNG2, NOL10, CAPZB, NONO, NAT10, SMAGP, NUP93
